Organism: Homo sapiens
Source: Enrichr library ENCODE TF ChIP-seq 2015
Set type: target genes near binding peaks of a transcription factor in ChIP experiments
Resource: http://genome.ucsc.edu/ENCODE/downloads.html

Genes (2000):
HUS1, LRRC58, ALKBH2, PAPOLA, RDM1, ST20, ABTB2, PEX16, WRAP73, EFNA4, CEBPZ, H3C2, CLDN1, TIGAR, WDR75, ZNF767P, ZSWIM7, LINC01816, GART, TYW1B, MYO6, MIR155HG, SLC38A6, TYW2, RPS6KB2,
KIAA0586, NEK2, KLF6, NHLRC3, NOC3L, FBXL8, IARS1, TCEA1, PAF1, CDC20, CBLL1, DNTTIP1, AGAP11, TBCEL, MRPL1, ZNF599, GLB1, PPP4R3A, NOSIP, EMC7, HAUS5, CDC26, ARAP2, GIT2, LOC100506668,
TIGD7, MMS22L, ICE2, SUGP1, LOC145663, MTFP1, DPH2, MPEG1, INO80B-WBP1, PPM1K, EFCAB12, ZNF776, ASAP1-IT1, MAK16, ZNF506, PNN, NICN1, RADX, LOC100131089, MRPL40, HEXA, CREB3L4, NDUFA7, EOLA1, OFD1,
VKORC1, SDR39U1, HIF1AN, POLR1A, ATP5F1A, CMTM3, AUTS2, MS4A1, ZNF641, CYB5R4, TSLIG1, SPOP, DDA1, SNHG32, JRK, TMEM116, XRCC1, GEMIN5, LOC100130581, DNMT1, RBM22, MEOX1, ABI1, ARHGEF39, LOC100288069,
MIR330, FOSL1, SFT2D3, TADA3, ZNF721, TANGO6, ZNF770, ZNF551, MIR423, ACADSB, DNA2, CD101, VPS13A, HNRNPUL1, NUDT21, MTRF1, POU2AF1, RLIM, WDR89, TEDC1, LOC150197, FAM149B1, ZBBX, NELFB, RANBP10,
BPNT1, LOC100272217, C16orf54, SNORD65, NSUN6, ACSL3, NUP155, TMEM106A, DPM3, ATN1, TTC21A, LOC728558, C6orf62, FUNDC1, STEAP1, ADORA2A, GMFG, MIS12, PLA2G4A, ZNF35, UNC45A, KYNU, TRUB2, COG7, PPIL2,
STARD4, CSPP1, ARHGAP9, AP1M1, LRRTM3, KCNN3, TAF11, WFDC3, IRF3, VIRMA, AFG2B, CHM, NUDCD3, HEATR1, LOC375190, PABIR3, MUTYH, CLCN6, MAGEF1, ADGRF3, SAXO2, EP300, SPRY1, DHX58, CDK11A,
PXMP4, METTL13, TUBGCP6, STEEP1, WDR31, CDPF1, RANBP2, SLC35A3, PPFIBP1, TMEM192, FSBP, H2BC17, SLFN5, PIGL, ZDHHC4, LRSAM1, ZNF432, MTERF4, CCDC186, ENOX2, PLEKHM3, EID2B, SSR1, PAAF1, MACROD1,
TRIM61, CDC23, BORCS5, KBTBD4, POF1B, RNF10, EIF5A, CALHM2, COASY, COQ2, GCNT1, POLR2A, SGO2, PLEKHG2, LOC100506686, ZNF391, MAP3K7, SNORD4A, CNOT2, MZB1, APH1A, ETFRF1, TXNDC16, INO80B, SNURF,
DDX41, TMED4, PSMC5, LOC81691, LCMT2, HTT, ABCA17P, MRPS27, TAGAP, ZC3HAV1, CRLS1, C5orf15, TRIM68, LOC100505715, TRIR, JAK2, VPS25, MVD, TIMM29, KLHDC3, FIG4, MFAP3, CSTA, POFUT3, CD68,
RNU11, SBDSP1, CXorf58, KCTD20, RPL13, ESPL1, C16orf95, CTNNB1, SNRNP70, KARS1, PIGT, CLEC2D, TBCA, STARD10, SELENOH, MBNL2, GPR132, CP, GOLPH3L, HNRNPUL2, ERAL1, STK11IP, PFDN4, YIPF2, SNORA84,
PANK2, MIR19B1, ZNF816-ZNF321P, NSMCE1, ARGLU1, DNAH6, BBS9, PABIR1, MRPL24, CEP192, POLR1F, ARMC1, DDX21, STARD7, SMC2, MRPS25, NUCLEOLIN, RGS1, GBA1, ATP5ME, TMPRSS7, ATXN1L, TUBD1, GALE, NUDT6,
LOC100287015, ZNF182, FLJ21408, GCH1, IPO4, RABEPK, VPS33B, PDRG1, LOC100132356, HSPA4, CNNM2, ZMYM1, MRPL18, TRMT61B, FOS, NOC4L, TMEM273, RNMT, MINDY1, PURPL, SCAF11, CHD2, MARCKS, CCDC175, LOC100505478,
ATP6V1E1, EXPH5, LOC100286938, ANAPC16, LRRC40, LOC100507373, RBM14-RBM4, IMMP1L, DNAJC4, H1-10-AS1, ZNF627, ACTRT3, N4BP2L2, UBE2I, DHX33, FBXL13, ECD, FAM117B, EOLA2, LOC100507392, SCD, CASP9, IRAK3, JAK3, RGS14,
FAM218A, KIFBP, NSUN5, LOC257358, HSD17B4, VPS72, HSPB1, UBTF, TOPBP1, CCDC43, ZNF281, IL23R, FAM114A2, SARNP, YWHAZ, FBXO28, MIR1204, MKS1, MRE11, YOD1, EIF4G1, PDCL, REXO2, MDP1, SIRT2,
SMARCAL1, ACTBL2, FANCM, ESCO1, MCCC1, SLC38A7, ATP5F1C, MCFD2, ZC3H11A, PPT1, DDX50, BSCL2, HDHD5-AS1, SLC35A2, RPN1, LOC100272228, MUS81, GUSBP11, NDUFB5, CCDC102B, LOC100507629, LAMTOR4, TMEM167A, DCUN1D5, SLC5A3,
RBM41, UBE2H, ZNF266, LAMP2, KIF20B, DCTN6, UGGT2, TRIM11, NR1H2, RNF122, TAF1A, FAAP24, ALKBH7, LOC100499489, KPTN, ZNF552, FITM2, RNF146, GHDC, PTPRG, JUND, N4BP3, LOC100505648, ZNF671, ELMOD3,
MED30, LOC202781, GUSBP1, STK16, SF3B3, USP35, KIF18A, PHF14, SLC39A11, RETSAT, DTL, EID2, ELF1, MADD, IFIT1, GTF2A2, CENPP, MRPL57, SLC1A4, LOC100506207, ADH5, TAB1, DNM1L, PLAA, POLR2B,
RNASEK-C17orf49, YJU2, MRPL32, RMDN2, ANKRD27, FKTN, ZNF195, IPO7, ZNF222, IMPA1, RBM14, EIF2D, AAGAB, SLC12A6, TTC27, PHACTR4, THAP9, DAAM1, GLOD4, BYSL, CCDC157, TOR1A, PIGS, SPATA24, VRK3,
MIR4733, SND1, ZNF772, ZNF219, CDK2AP2, PLS3, ANKRA2, PPIEL, TIA1, LOH12CR2, SMPD2, NDUFB8, ZSWIM2, ERICH6, TTK, PSMD4, DYNC2H1, IL17RA, KHDRBS1, IVD, ZNF91, C10orf88, EPDR1, PDE8A, ZNF485,
LOC401588, GINS3, NFS1, REC8, TTC31, HSPA2, RMND5B, TPR, TRAPPC1, MCPH1, COA1, LOC100499467, H1-10, SNORD17, RPS2, EFCAB7, PTDSS2, ELP3, PPCS, POLR2C, MICU2, NFYB, PARP14, KLF7, POLD4,
USPL1, PRPSAP2, UGDH, LINC01547, R3HCC1, SMARCD2, CARS1, FBXO24, ZNF549, VPS33A, PCNA, KPNA6, GATAD1, LOC100132273, PIP4P2, NOTCH2NLA, PCLAF, ST20-AS1, WDR90, RALA, ZSCAN20, DIMT1, MIR148A, TNFRSF10A-DT, HNRNPA1L2,
ERLIN2, KRTCAP2, H2AC8, G2E3, NEK3, UBE2T, RBM39, IPO9, TENT4B, NLRC3, SIVA1, ZNF816, NFKB1, NCBP3, CSRNP2, SPAG5-AS1, SNORA64, GLIPR1L1, RERE, TMEM126B, STYK1, TIAL1, C11ORF48, ZNF460, NAALAD2,
KLHL7, JOSD1, LOC100131733, POMGNT2, KIFC2, MRM2, F5, FAM8A1, LPXN, XAF1, RINL, RBM12, NLE1, CHAC2, HAGH, IK, C16orf46, COX4I1, BCDIN3D, C1QL4, APEH, LOC100287765, NCOA2, UTS2B, PRH1-PRR4,
GSTO1, COMMD2, EDC3, CSKMT, TAF1D, RAB40C, DZIP3, UBE2V1, RPS28, ZSCAN23, ZNF649, TXNDC17, PIP5K1A, ZNF286A, TVP23B, MOV10, BCL2, CFAP69, MFN1, C19orf48P, PIH1D1, LTV1, TMEM140, ITPR1, MAX,
ABHD14A, RBM34, TPRN, ZNF763, GPATCH4, CDC123, RDH11, PER1, LOC100128822, PCDHGA12, PARP9, MAN1B1, CHCHD3, DGAT1, CDC25B, MTHFD2, LOC100499227, CRY2, FAHD1, ZSCAN12, NAA20, RHPN1-AS1, GORASP1, EPHA3, PCDHGB7,
XPC, LOC93622, LGALS8-AS1, CLEC2B, NUDT13, NAA16, HACL1, C5AR1, SIRT4, LOC219347, PDK2, RNF138, ZBTB18, LOC100233209, MIR4659B, IFI27L1, TBC1D10C, BTN2A2, PRRC1, SCARNA13, DTNA, ATP6V1D, MC1R, ACAP2, LOC100129518,
WDR93, DVL2, NAPA, TOMM22, U2AF1L4, KHDC4, SH3BGRL3, PEX26, MRPL28, HIBADH, GPD1L, TIMM13, ACBD3, DNMT3A, CORO7-PAM16, PICK1, SAAL1, TRAPPC2, PLIN2, BBS10, ZFTRAF1, LENG1, POLR3K, MAP4, TXLNB,
CDCA8, BLOC1S3, JPX, CERS5, NTRK2, UPP1, HIBCH, PPIH, CDK1, SKA2, JTB, LRR1, SNRPF, LOC100129917, BFAR, ALG11, DRC10, AIRIM, ZNF225, FADD, EIF3I, ACTR6, TATDN3, EIF2A, BABAM2,
CD83, LOC152217, PNPLA8, SUMF1, SLC25A53, TTC32, LINC02909, MED23, KAT5, ATXN2L, DRC3, SCRN3, JMJD8, INTS5, WBP2, ZNF169, ASCC3, DHRS4, HSD17B12, TADA1, VAMP1, USP1, CDADC1, LPAR5, HYCC1,
NUAK2, WWOX, BUB3, IER5, SCAMP3, GUSB, ACBD6, POLR2M, ARMCX5-GPRASP2, THEM6, DMAP1, TUBA1A, UQCR10, PCDHGA11, ZNF586, AK9, KCNMB2, SLFN12, COMMD6, PLCXD1, ZNF890P, APOBEC3C, THRAP3, C2CD3, SPTLC1,
PDGFRL, HCG25, IFI44L, KPNA2, ZNF607, IFRD2, PXT1, TEX9, FAF2, TRMT10C, DHFR2, USP39, C9orf72, FAM227B, MCM3, RPIA, SAMD15, SYTL1, ZNF85, LRCH3, PTCD2, ENKUR, GFM2, ERI2, NECAP2,
ATP6V1G2, PICALM, SNX1, MPV17L2, LINC00921, H2BC10, EXOSC2, VPS13B, PAGR1, CHMP1A, NIPAL3, TRMT5, MLF2, SUPT7L, SH3BGR, WDR43, GMFB, CYTH2, SHMT2, SRP72, ITGB3BP, RSRC2, C19orf53, KLHL8, POLQ,
RNU4ATAC, CENPW, LOC100129387, GPN2, COA5, ARHGAP24, SOD1, LOC100507401, TLE3, LCP1, KLHDC4, PSD4, FBXO31, PARP11, FRS2, ZNF512, SCAND3, TOP3B, PAN2, ZNF44, ZNF276, MARS1, CCDC28B, EMC8, DOHH,
TMEM109, DDX51, RNF7, CPAP, THUMPD1, UBE2G2, TMEM258, ZFYVE16, DDX49, RIF1, SHKBP1, PBXIP1, HSF2, ZNF714, ZNF343, ENTPD3-AS1, PPWD1, SRRM3, MRS2, TRIB1, ASB8, UBE2L6, ORC5, DNPH1, VTI1A,
SSNA1, MIR3651, BMS1P4, ZKSCAN8, ABHD2, MECR, FLAD1, MPI, TOPORS, TMEM39A, TCTN1, LIPH, SSBP1, SNHG7, BDNF-AS, MIR155, LEMD3, IKZF3, NSL1, TRMT1L, CCL3, SPSB2, MANBA, MLST8, LOC284648,
ASTE1, ZFP14, NNT, AREL1, C8orf76, SCRN2, MYG1, MAPK1IP1L, RFC2, SFXN5, CCP110, LOC100129361, ZNF573, MRPL44, MIR4797, TAF9B, RPL39, DHX8, CALCRL, NUDCD1, MAGEE2, MINPP1, TRAPPC12, RSPH14, MCTS1,
LOC92249, TMEM62, LOC401431, RIMOC1, CWC27, SMYD5, IFI6, NAPG, GALNT4, BCAP29, ANP32E, EIPR1, RIOX1, MMUT, INPP5B, IFT172, CWC25, KBTBD6, LOC100505549, LOC63930, LOC100505676, PDLIM2, AKAP9, EMC10, GOLIM4,
RPL7L1, LOC150776, TBC1D8B, SNORD18A, OCEL1, EDEM1, HEMK1, AMOT, LOC100505702, VPS8, PNRC2, MCM8, ZDHHC6, MFAP1, SUCO, TSPAN12, ZNF233, RIC8A, SAR1B, NME5, H2BC18, POLE3, PELI1, ZSCAN9, PAIP2B,
WASHC2A, LYRM7, LOC100505681, GOSR2, ZNF282, CCNB2, TFDP2, HSPA14, SNORA37, TEX22, ARMC8, TAF13, LIN52, MGME1, DNAJC11, SRSF11, ZNF45, HMGCR, OSBPL7, ZNF771, GATB, SMPD1, CNOT11, GNRHR2, ELP6,
ELOF1, SPAG8, MIR1292, CACUL1, ZNF79, VCF1, PYCR2, MOSPD3, CEP162, FOXO1, GDI2, NDUFAF4, ZNF709, LYPLA2, MLF1, H3C11, TRMT2B, FEN1, PHF5A, HSBP1, ZWINT, LOC100130855, BNIP3L, ZNF724, CALR3,
FAU, MIR3613, RAB33B, ZFR, ZNF543, BIVM, ZEB1, BUB1B, RAB39B, LARS1, RB1, NUP58, LAMP1, CNOT9, TANK, COQ4, PELO, SEMA6A, DYRK1A, OTUB2, ZNF655, MAP1LC3B, FBXL15, RPS7, DRAM1,
H2AC12, HAUS1, SENP2, SYS1, ZW10, MIR4298, DNAAF2, FAM66B, ENTPD6, ZNF644, AGMO, CALM2, C8orf82, RNF207, RORB, DDX20, ATP5MG, TRAM1, CHD6, APOOL, DPH7, CD46, ANXA2P2, ZNF786, CGAS,
MLLT3, ERP44, RABGGTB, HECTD3, ABHD4, LOC387646, ZNF878, LOC100130522, MARK2, HMGN5, SUB1, PRR11, FUT2BP, TEX10, BRIP1, P4HTM, MAP2K3, LOC100271836, OGT, CCDC14, TOX4, CDHR2, OSCP1, ZNF264, MRI1,
MIPEP, TARDBP, GEMIN8, IPO13, TBCB, NR1I2, RPL10A, NUP54, MDN1, ZC3H7B, CTNNBL1, TRIP4, CRYBB2P1, SRC, SIKE1, APC, NEK6, DTD1, ZBTB20, THAP6, ELF3, ABCA15P, UMODL1, MBTPS2, PTPN11,
CNIH4, LDLR, NDUFB7, ITPA, PNRC1, C12orf60, HCFC1, VPS9D1, EFHD1, EXOSC9, NCDN, MORC2-AS1, SAYSD1, TMPO, MMGT1, TMEM106C, RDH14, NDUFA5, HIGD2B, CD53, IQCC, UBE2F, UQCRH, ZBED11, COMMD1,
TTF1, GPR183, SNORD30, UTP25, FAN1, EXD3, GHRL, PPP1R3E, MRPS14, ZNF408, LOC100132352, ZNF589, NPLOC4, ANGPTL6, NEIL1, TMTC2, NDUFAF1, SAPCD2, ABRAXAS2, NDUFS4, BIRC5, SON, SWT1, PSMB7, RNF20,
SHQ1, LOC652276, TMLHE, DOP1A, ALKBH6, ALG13, SLC1A5, NFKBID, H4C13, COMMD9, INTS6L, NOP10, IFIT3, ABHD10, SOX9, TNFRSF17, DNAI7, ZNF875, MIR3676, CNPY4, B4GALT7, BUD13, ASH2L, DQX1, PITPNC1,
LOC286190, RAD52, CALCOCO1, TMEM138, PABPC4, LOC100505583, INTS7, SNHG5, STAP1, DBF4, NDUFA6, SNAPIN, ZNF81, POM121C, PRPSAP1, GCC2, PEX14, LOC100507053, BBS7, STPG2, INO80D, NDUFAF7, PSMD8, LOC389247, RGL2,
SNORD89, RANGRF, RBM19, TATDN1, LOC100288428, EPB41L5, HROB, G6PC3, CORO7, SRGAP1, ATIC, FAM111B, SKIC3, METTL18, CHAF1B, ZNF324, ACTR1A, LOC220906, DNAL1, AICDA, TM9SF1, CCDC24, LOC100506844, SLC35D1, PARP15,
CCDC191, TMEM101, SNORA8, CCS, MRPL55, DHODH, VPS37B, UGCG, LMNB1, MROCKI, LOC100506474, KRABD5, ZNF461, TMEM79, CEP41, EME2, SNORD12, PDZD9, CWF19L2, EIF6, SAT1, EFCAB6, IRF7, ZNF571, BRIX1,
RFC1, LOC100506233, RNF141, TCP11L2, LOC646626, PRP4K, PLA1A, COPZ1, WDR55, LRG1, GSDME, YTHDF2, VTI1B, RBBP5, ZNF585B, ARHGEF11, OIP5-AS1, NAA38, EIF4EBP3, ZNF813, DDX24, KDM5B, SLFN11, TAF4B, KCNJ2,
BTBD8, ABHD14A-ACY1, SH2D2A, SLC25A38, RCHY1, ZNF502, ZNF132, FBXL18, NOPCHAP1, NEMF, IL6R, AFF3, ADSL, MIGA1, NOP16, MREG, SYS1-DBNDD2, TRPS1, GNG5, RTCB, TMEM123, FKBP3, SELENOT, CD320, TSNAX,
C12orf43, ABCA7, PEX39, GLA, IFT56, KATNA1, FANCG, CASP4, BCL6, LOC340037, SNORD25, NDUFAF8, CTU2, UQCRC2, ICAM3, POLR3GL, DPAGT1, UBE2F-SCLY, PRORP, DMAC1, LOC728613, SUCLA2, SLC25A12, RAD51C, CLK1,
MYNN, KLHL6, WASHC2EP, NTHL1, KIFAP3, SNAP29, POLR3D, NFKBIL1, EXD2, DNASE2, XTBD1, SNRNP27, ING4, ADNP2, E2F7, PEX11A, ROMO1, MTERF1, ZNF814, CHD4, NFYC, NME6, CCDC7, AASDH, SUPT5H,
TIMELESS, DMAC2, ARHGEF2, TOP1, GORAB, LRRIQ3, UQCRC1, SLC37A2, EPG5, KLF12, HSPA5, LOC100129034, GGA1, CSTF3, DERL1, BLOC1S5, OGDH, CRLF2, TMEM260, YY1AP1, RNF224, DAGLB, RFC3, RABL3, RAD51,
POLK, NHP2, VTRNA2-1, TRAIP, SNORD110, SLC35B4, OR2L13, HM13, EEF1AKMT2, MNS1, CIMAP1C, CYB5D2, GLG1, MED25, ZFHX2, TMEM126A, FARS2, MAD2L1, CLP1, UBE4A, USP22, TAF1C, GKN1, PPP1R2, ZBTB3,
LOC339803, UBOX5, LOC100507462, LARS2, SPTAN1, ATG4B, ABCC5, NDUFA2, CYREN, IRAG1-AS1, PDCL3, THSD1P1, DPP4, C2orf15, CDC42EP4, ITPKA, TAGLN2, CUL2, NTS, NASP, C11orf65, ARSG, ZNF766, LINC03040, EARS2,
MRPL52, RYBP, SNHG10, RBM45, UBA7, ZNF593, PARP8, COIL, POGLUT2, SCARNA2, S100A13, PARS2, LOC728084, ARMCX3, ZNF799, ATP6V0E1, ALDH1B1, URB2, TFAM, LMBRD1, RABGGTA, ZNF304, ADAM9, UROD, PSAP,
RASA1, CIAO3, SNORD1A, CPNE4, RNF216P1, RSBN1L, ZNF615, ODAD1, MIR4470, EAF2, SEC22B, KPNB1, RRP7BP, ALG8, OASL, SEPTIN7P2, ZC3H6, HAVCR2, CKLF, LINC00460, ZNF254, KIF9-AS1, SETD4, DHX15, ZNF350,
CAAP1, ATP5PO, DNAI3, ORC1, MRFAP1, DCTN1, CCDC167, REV3L, VHL, CCDC126, OSR2, RUFY4, SGF29, AMZ2, EIF3G, CLPX, FASTK, LINC02716, APOO, SNORD24, ZNF843, PATL2, LOC401397, RPTOR, ZNF490,
FDXACB1, IDI1, TTC17, CNPY3, UBA1, RASSF2, TTPAL, ADARB2, VPS28, CDK16, PCK2, SFI1, TSPAN31, LAX1, RBM3, POLR2H, APOBEC3H, C3AR1, RNF8, NCBP2, CBX1, GUK1, APOBEC4, ALDOA, GAR1,
CCT3, SMG7-AS1, ALG10B, PSIP1, SDAD1, LOC728024, SNHG11, ABT1, YIPF4, INTS10, TTC9C, ABCC10, HCFC1R1, MALAT1, MIR21, POLI, TRAFD1, CDC14A, GCDH, CEP68, VTRNA1-3, ARMC7, HJURP, HNRNPUL2-BSCL2, SPATA33,
PFDN1, TSEN15, SMG8, UNC50, RAD51D, DARS1, TOP2B, UCHL3, CPNE1, TOR1AIP2, GEMIN4, NPRL2, ANAPC2, EFL1, RFXANK, TTC1, MRPS17, TERF2, CENPQ, RPL4, ZNF674, SSBP2, SEPTIN11, RIDA, PHB1,
CHCHD5, DDX23, LOC100506713, SLC60A2, SASS6, NAPSA, C9orf43, ZNF569, GYG1, ETV2, PIGM, NUP43, PTPN22, DTWD1, PVRIG, LIX1, ZMPSTE24, BBC3, CCDC138, GTF2F1, RERG, TIPARP, ZNF880, ARMC2, GNAI3,
LINS1, MEIS2, SMIM15, ZNF614, LGALS17A, VTRNA1-2, ZBTB6, GOPC, CD52, RBIS, TSC2, SNORA74A, SPATA20, MTMR8, SEPTIN10, RNF123, NSA2, RAD51AP1, LOC400950, TNFRSF1A, SPAG5, CFAP58, AASS, UBE2V2, TMEM175,
WAS, APLF, GIMAP7, CPEB2, COPS4, KIN, ZCCHC4, IFT57, BLOC1S6, ZNF737, CALCOCO2, TNIP1, UQCRQ, CUEDC1, CRIP3, SLF2, MAPDA, LETM2, RTTN, INTS4, SP3, CDKL3, FAAH2, LOC340544, LRRC14,
CKLF-CMTM1, MIR181A2HG, ACBD5, SLCO4C1, ANKRD40, VPS4A, PNPLA4, HOXA1, ZNF639, CRY1, LOC644656, MAF1, SRRD, TSNAX-DISC1, DIP2B, CCDC134, BHLHE22, PAFAH1B3, MIR3678, ZNF75A, HES1, SNORA63, SAMM50, FGFR1OP2, HSD17B11,
OARD1, ATG4C, CCDC86, BLCAP, MIRLET7A1, RPL32, FUCA1, FBXO9, FMC1, KIF6, DKK2, ST7-AS1, GSTO2, ITGA10, PMFBP1, HNRNPH1, XAB2, TMEM102, NIM1K, WDR5B, CCDC117, ZNF527, ABCD4, ARF1, BBS4,
DHX9, ZNF484, WDFY1, LRGUK, ZC3HC1, ITGAL, STOML1, SMIM26, SEPHS2, FRA10AC1, CSTPP1, MIR4784, ENTREP3, ADAM28, H2BC3, DCAF16, CHMP3, PARP1, FLRT3, GNAL, FASTKD5, NDUFB9, GPR160, CRTC2, NUDT2,
IFITM1, NAF1, SGSM3, SNRPA, HELQ, KRR1, CRYZL1, SEPSECS, LOC100616668, SCO1, NKAP, DNAJC7, MIR3184, RIPK3, TNFRSF10B, THOC1, TSHZ2, HDGF, MAP9, RPAP3, AZIN1, IRAG2, GPR84, MRPS23, ACOT4,
GPATCH2, ZNHIT2, PPIA, MTHFR, C2CD4D, RRP15, CDK11B, ZUP1, VPS16, TBC1D22A, ZNF587, TBC1D14, TAF1B, ACTG1, ZNF174, NUP35, TRAPPC13, MRPL49, MT1X, ADAT1, ARPC5L, EXOC2, LIN7C, UBA6-DT, EMC3,
ACTA2, RAD21, JMJD4, SURF6, HILPDA, COA3, DSTYK, SLC35B3, AURKAIP1, NOA1, CDC40, IL1B, VPS50, CPSF1, DNAJC9-AS1, TSFM, PDXDC1, BET1, ATP2C1, ZNF580, MYBBP1A, ECHDC2, IRAK4, ZNF224, MICU1,
RNASEH2B, DHRS1, NOL9, FASTKD4, MRGBP, PEF1, ZNF525, DTD2, CFAP126, C6orf52, SMARCA5, JADE1, CDK13, PRXL2A, CFAP61, NOL12, TAF2, PCED1A, OTUD5, SLC15A3, C1RL, MAN1A1, GALT, HPDL, GBP4,
ALG2, TP53RK, WDR24, TSC1, APTX, MED18, STX7, CEACAM1, SLC30A5, CRTC1, GTF2B, MIR491, TMEM244, COL6A4P1, ZNF155, MAPKAPK5-AS1, GLYCTK, RNASEK, GEMIN2, SPRY4, APOBEC3B, AUP1, TOMM6, FAM111A, NAGLU,
BCAS2, EPHB1, FZD1, CLEC16A, CD96, ZNF491, IER2, BLOC1S5-TXNDC5, MTIF2, RAD54L, FYTTD1, SPAG16, PCYT1A, POLR1E, HLA-E, NDUFS3, MX2, EIF4G3, SNORA16A, ZC3H18, LOC283481, GINS1, TMTC3, FAM221B, MIR9-2,
EXOC4, SOCS4, OXNAD1, B9D2, GRIK4, KCNN4, NDUFA12, ZNF398, MTFR1, INTS14, VSIR, ZNF575, EPN1, SUPT4H1, H2AC25, UBA6, ZNF410, LOC727710, RRS1, SPEF1, NUP62, PSMA3-AS1, WWTR1-AS1, KICS2, CFAP36,
CCDC85B, HPS4, GOT1, LOC100506013, KTI12, PARL, WDR87, BANF1, CHAC1, TNFAIP1, ZNF707, MIR2277, HDHD2, SEPTIN6, NEURL2, DSCC1, CD69, C5orf24, MIR4427, DRC2, FAM216A, LIMD1, GPR55, ZC3H12D, ANKRD26,
MINDY3, RPRD1A, PTPN4, COPS7A, DEF6, IFT46, CTNND1, GANAB, EXOSC3, PCDHGC3, POP1, R3HCC1L, CAMTA2, CDK7, SERTAD1, LOC645431, LOC728743, ABRACL, LOC285540, PMS2, LINC-PINT, SLC25A5-AS1, GSS, PAM, CHL1,
JAML, MGST3, NMT1, CCDC184, PIGU, LOC100289341, SLMAP, TMEM154, DNAJB4, MOB3B, RSAD1, FYCO1, LOC647107, B4GALNT1, CLCN3, ZNF8, HLA-DQA1, ATXN2, MOGS, POP4, SNORD49B, CFL1, PLK1, CMC1, HINT1

Set: WRNIP1 GM12878 hg19
